Organism: Homo sapiens
Source: Enrichr library Rummagene signatures
Set type: gene sets mined from supplementary tables of open-access papers
Resource: https://rummagene.com/

Labelled up (51):
ADD1, ANKH, ANXA1, APP, AVPR1A, BCL2L1, BCL2L11, BCL2L2, BNIP3L, BTG3, CASP6, CASP7, CASP8, CCND1, CDC25B, CDK2, CDKN1A, CDKN1B, CFLAR, CLU, CREBBP, CTH, DIABLO, DNAJA1, EBP,
EGR3, EMP1, ERBB3, FDXR, GSR, H1-0, HMGB2, IFNGR1, IGF2R, IL1B, PDCD4, PDGFRB, PLAT, PPP2R5B, PPP3R1, PRF1, PSEN1, PTK2, RETSAT, RHOT2, RNASEL, SLC20A1, SPTAN1, TGFBR3, TOP2A,
WEE1

Gene set: PMC5364060-NIHMS808256-supplement-supp table1.xlsx-ST1b-G2M Pathways Up - Genes-Apoptotsis
Study: PMC5364060
